Organism: Mus musculus
Source: Alliance of Genome Resources curated wild-type expression (part 1 of 3)
Aspect: anatomical structure

Genes expressed here (1556):
- Rhob: (TS17, RNA in situ) PMID:10906464; (TS19, RNA in situ) PMID:10906464
- Idnk: (TS23, RNA in situ) PMID:21267068
- Bnip5 (BCL2 interacting protein 5): (TS23, RNA in situ) PMID:21267068
- Sncg: (TS23, RNA in situ) PMID:21267068
- Slitrk2: (TS23, RNA in situ) PMID:21267068
- Acaa1b (acetyl-Coenzyme A acyltransferase 1B): (TS23, RNA in situ) PMID:21267068
- Ufsp1: (TS23, RNA in situ) PMID:21267068
- Parp8: (TS23, RNA in situ) PMID:21267068
- Izumo4: (TS23, RNA in situ) PMID:21267068
- Tlx1 (T cell leukemia, homeobox 1): (TS17, RNA in situ) PMID:7908826
- Hmgcs2: (TS23, RNA in situ) PMID:21267068
- Dhcr24: (TS23, RNA in situ) PMID:21267068
- Fbxo25: (TS23, RNA in situ) PMID:21267068
- B3galnt1: (TS23, RNA in situ) PMID:21267068
- Nf1: (TS23, RNA in situ) PMID:21267068
- Fv1: (TS23, RNA in situ) PMID:21267068
- Slc35e4: (TS23, RNA in situ) PMID:21267068
- Ndufs5-ps: (TS23, RNA in situ) PMID:21267068
- Fabp5: (TS23, RNA in situ) PMID:21267068
- Iqcj (IQ motif containing J): (TS23, RNA in situ) PMID:21267068
- C9orf72: (TS23, RNA in situ) PMID:21267068
- Psmd12 (proteasome (prosome, macropain) 26S subunit, non-ATPase, 12): (TS23, RNA in situ) PMID:21267068
- Fbxo42: (TS23, RNA in situ) PMID:21267068
- Cox19: (TS23, RNA in situ) PMID:21267068
- Tagln3: (TS23, RNA in situ) PMID:21267068
- Six4: (TS17, immunohistochemistry) PMID:9551859
- Sos1: (TS23, RNA in situ) PMID:21267068
- Mir297a-3: (TS23, RNA in situ) PMID:21267068
- Zgpat: (TS23, RNA in situ) PMID:21267068
- Fbxo21: (TS23, RNA in situ) PMID:21267068
- Ttc33: (TS23, RNA in situ) PMID:21267068
- Septin5: (TS17, RNA in situ) PMID:10940632
- Ap1m1: (TS27, RNA in situ) PMID:11591131
- Ahi1: (TS23, RNA in situ) PMID:21267068
- Gphr: (TS23, RNA in situ) PMID:21267068
- Ap1m2: (TS27, RNA in situ) PMID:11591131
- Slc20a1: (TS23, RNA in situ) PMID:21267068
- Dgkz: (TS23, RNA in situ) PMID:21267068
- Cd47: (TS23, RNA in situ) PMID:21267068
- Snurf: (TS23, RNA in situ) PMID:21267068
- Cadps: (TS23, RNA in situ) PMID:21267068
- Crtac1: (TS23, RNA in situ) PMID:21267068
- Fabp7: (TS23, RNA in situ) PMID:21267068
- Exoc4 (exocyst complex component 4): (TS23, RNA in situ) PMID:21267068
- Aldoart2: (TS23, RNA in situ) PMID:21267068
- Ube4a: (TS23, RNA in situ) PMID:21267068
- Mapk8ip1: (TS23, RNA in situ) PMID:21267068
- Atp11a: (TS23, RNA in situ) PMID:21267068
- Trappc14: (TS23, RNA in situ) PMID:21267068
- D030044L04Rik: (TS23, RNA in situ) PMID:21267068
- Rogdi: (TS23, RNA in situ) PMID:21267068
- Fgf13: (TS17, RNA in situ) PMID:9232594; (TS22, RNA in situ) PMID:9232594
- Osgin1: (TS23, RNA in situ) PMID:21267068
- Spaar: (TS23, RNA in situ) PMID:21267068
- Relch: (TS23, RNA in situ) PMID:21267068
- Tub (TUB bipartite transcription factor): (TS19, RNA in situ) PMID:9700199
- Nmnat2: (TS23, RNA in situ) PMID:21267068
- Cacna1h: (TS23, RNA in situ) PMID:21267068
- Plppr2: (TS23, RNA in situ) PMID:21267068
- Eeig2: (TS23, RNA in situ) PMID:21267068
- Pla2g7 (phospholipase A2, group VII (platelet-activating factor acetylhydrolase, plasma)): (TS23, RNA in situ) PMID:21267068
- Tmem150c: (TS23, RNA in situ) PMID:21267068
- Tsbp1 (testis expressed basic protein 1): (TS23, RNA in situ) PMID:21267068
- Tubb6: (TS23, RNA in situ) PMID:21267068
- Mir129-1: (TS23, RNA in situ) PMID:21267068
- Syt16: (TS23, RNA in situ) PMID:21267068
- Mafg: (TS23, RNA in situ) PMID:21267068
- Atad1: (TS23, RNA in situ) PMID:21267068
- Tmsb4x: (TS20, RNA in situ) PMID:7739809
- Mpz: (TS23, RNA in situ) PMID:21267068
- Lnpk: (TS23, RNA in situ) PMID:21267068
- Mfhas1: (TS23, RNA in situ) PMID:21267068
- Trp53i11 (transformation related protein 53 inducible protein 11): (TS23, RNA in situ) PMID:21267068
- Usf1: (TS23, RNA in situ) PMID:21267068
- Xlr3a: (TS23, RNA in situ) PMID:21267068
- Vstm5: (TS23, RNA in situ) PMID:21267068
- Pdpk1: (TS23, RNA in situ) PMID:21267068; (TS21, RNA in situ) PMID:12711546
- Sacs: (TS23, RNA in situ) PMID:21267068
- Tmub2: (TS23, RNA in situ) PMID:21267068
- Lmbrd2: (TS23, RNA in situ) PMID:21267068
- Zc4h2: (TS23, RNA in situ) PMID:21267068
- Trappc2: (TS23, RNA in situ) PMID:21267068
- Crmp1: (TS23, RNA in situ) PMID:21267068
- Mindy2 (MINDY lysine 48 deubiquitinase 2): (TS23, RNA in situ) PMID:21267068
- Epdr1: (TS23, RNA in situ) PMID:21267068
- Mtmr6: (TS23, RNA in situ) PMID:21267068
- Kcnj12: (TS23, RNA in situ) PMID:21267068
- Zfp664: (TS23, RNA in situ) PMID:21267068
- Acly: (TS23, RNA in situ) PMID:21267068
- Mir669a-1: (TS23, RNA in situ) PMID:21267068
- Pafah1b1: (TS23, RNA in situ) PMID:21267068
- Mir669a-11: (TS23, RNA in situ) PMID:21267068
- Aspa: (TS23, RNA in situ) PMID:21267068
- Sgtb: (TS23, RNA in situ) PMID:21267068
- Bkgd: (TS23, RNA in situ) PMID:21267068
- Zfp14: (TS23, RNA in situ) PMID:21267068
- Itpk1: (TS23, RNA in situ) PMID:21267068
- Bhlhb9: (TS23, RNA in situ) PMID:21267068
- Chdh: (TS23, RNA in situ) PMID:21267068
- Vps9d1 (VPS9 domain containing 1): (TS23, RNA in situ) PMID:21267068
- Rtn1: (TS23, RNA in situ) PMID:21267068
- Mycbp2: (TS23, RNA in situ) PMID:21267068
- Srebf1: (TS23, RNA in situ) PMID:21267068
- Bmpr2: (TS23, RNA in situ) PMID:21267068
- Mfng: (TS17, RNA in situ) PMID:9187150
- Bid (BH3 interacting domain death agonist): (TS23, RNA in situ) PMID:21267068
- Ppm1l: (TS23, RNA in situ) PMID:21267068
- Iars1: (TS23, RNA in situ) PMID:21267068
- Trappc6b: (TS23, RNA in situ) PMID:21267068
- Faap100: (TS23, RNA in situ) PMID:21267068
- Mir188: (TS23, RNA in situ) PMID:21267068
- Dok6: (TS23, RNA in situ) PMID:21267068
- Stradb: (TS23, RNA in situ) PMID:21267068
- Mapk10: (TS23, RNA in situ) PMID:21267068
- Mbnl2: (TS23, RNA in situ) PMID:21267068
- Coq10a: (TS23, RNA in situ) PMID:21267068
- 1700025G04Rik: (TS23, RNA in situ) PMID:21267068
- Retreg2: (TS23, RNA in situ) PMID:21267068
- Strbp: (TS23, RNA in situ) PMID:21267068
- Cacnb1: (TS23, RNA in situ) PMID:21267068
- Ndufa9: (TS23, RNA in situ) PMID:21267068
- Vezt: (TS23, RNA in situ) PMID:21267068
- Map3k12: (TS22, immunohistochemistry) PMID:15749080
- Pi16: (TS23, RNA in situ) PMID:21267068
- A230006K03Rik: (TS23, RNA in situ) PMID:21267068
- Ftsj3: (TS23, RNA in situ) PMID:21267068
- Sh3bgrl3: (TS23, RNA in situ) PMID:21267068
- Pou6f1: (TS23, RNA in situ) PMID:21267068
- Rasal2: (TS23, RNA in situ) PMID:21267068
- Mir466g: (TS23, RNA in situ) PMID:21267068
- Mir485: (TS23, RNA in situ) PMID:21267068
- Mir210: (TS23, RNA in situ) PMID:21267068
- Rab27b: (TS23, RNA in situ) PMID:21267068
- Get3: (TS23, RNA in situ) PMID:21267068
- Sanbr: (TS23, RNA in situ) PMID:21267068
- Casz1: (TS23, RNA in situ) PMID:21267068
- Eml6: (TS23, RNA in situ) PMID:21267068
- Amz2: (TS23, RNA in situ) PMID:21267068
- Chst8 (carbohydrate sulfotransferase 8): (TS23, RNA in situ) PMID:21267068
- Ptprn: (TS23, RNA in situ) PMID:21267068
- Mir182: (TS23, RNA in situ) PMID:21267068
- Get1: (TS23, RNA in situ) PMID:21267068
- Tuba8: (TS23, RNA in situ) PMID:21267068
- Mup5: (TS23, RNA in situ) PMID:21267068
- Slc22a13 (solute carrier family 22 (organic cation transporter), member 13): (TS23, RNA in situ) PMID:21267068
- Pcdhb8: (TS23, RNA in situ) PMID:21267068
- Cntn1: (TS23, RNA in situ) PMID:21267068
- Opcml: (TS23, RNA in situ) PMID:21267068
- Scn3b: (TS23, RNA in situ) PMID:21267068
- Ncdn: (TS23, RNA in situ) PMID:21267068
- Rimkla: (TS23, RNA in situ) PMID:21267068
- Clasp2: (TS23, RNA in situ) PMID:21267068
- Ggt7: (TS23, RNA in situ) PMID:21267068
- Slitrk1: (TS23, RNA in situ) PMID:21267068
- Pdcd2: (TS23, RNA in situ) PMID:21267068
- Tulp4: (TS23, RNA in situ) PMID:21267068
- Zfp536: (TS23, RNA in situ) PMID:21267068
- Ccser2: (TS23, RNA in situ) PMID:21267068
- Slc6a15: (TS23, RNA in situ) PMID:21267068
- Fsd1: (TS23, RNA in situ) PMID:21267068
- Mir673: (TS23, RNA in situ) PMID:21267068
- Psmc4: (TS23, RNA in situ) PMID:21267068
- Dner (delta/notch-like EGF repeat containing): (TS23, RNA in situ) PMID:21267068
- Slc17a6: (TS23, RNA in situ) PMID:21267068
- Reep1 (receptor accessory protein 1): (TS23, RNA in situ) PMID:21267068
- Sec11a (SEC11 homolog A, signal peptidase complex subunit): (TS23, RNA in situ) PMID:21267068
- Ubash3b: (TS23, RNA in situ) PMID:21267068
- Bsn: (TS23, RNA in situ) PMID:21267068
- Crip2: (TS23, RNA in situ) PMID:21267068
- Pnma2: (TS23, RNA in situ) PMID:21267068
- Fcho1: (TS23, RNA in situ) PMID:21267068
- Pcbp4: (TS23, RNA in situ) PMID:21267068
- Usp20: (TS23, RNA in situ) PMID:21267068
- Hs6st1: (TS23, RNA in situ) PMID:21267068; (TS22, RNA in situ) PMID:15499561
- Tbc1d7: (TS23, RNA in situ) PMID:21267068
- Serpinb6a: (TS23, RNA in situ) PMID:21267068
- Ppip5k2: (TS23, RNA in situ) PMID:21267068
- Mir669a-10: (TS23, RNA in situ) PMID:21267068
- Cc2d1b (coiled-coil and C2 domain containing 1B): (TS23, RNA in situ) PMID:21267068
- Ccdc60: (TS23, RNA in situ) PMID:21267068
- Cdh1: (TS23, RNA in situ) PMID:21267068
- Isl2: (TS20, immunohistochemistry) PMID:16236524; (TS23, RNA in situ) PMID:21267068
- Pcyt1b: (TS23, RNA in situ) PMID:21267068
- Gabrg2: (TS23, RNA in situ) PMID:21267068
- Med25: (TS23, RNA in situ) PMID:21267068
- Ttbk1: (TS23, RNA in situ) PMID:21267068
- Rps6ka2: (TS23, RNA in situ) PMID:21267068
- Neurod1: (TS23, RNA in situ) PMID:21267068; (TS19, RNA in situ) PMID:7754368; 4 more
- Slc66a2: (TS23, RNA in situ) PMID:21267068
- Cisd1: (TS23, RNA in situ) PMID:21267068
- Tpd52: (TS23, RNA in situ) PMID:21267068
- Itch: (TS23, RNA in situ) PMID:21267068
- Pfn2: (TS23, RNA in situ) PMID:21267068
- Itga7: (TS23, RNA in situ) PMID:21267068
- Farsa: (TS23, RNA in situ) PMID:21267068
- Slc17a5: (TS19, immunohistochemistry) PMID:16023578
- Ppp1r17: (TS23, RNA in situ) PMID:21267068
- A130023I24Rik: (TS23, RNA in situ) PMID:21267068
- Acot7 (acyl-CoA thioesterase 7): (TS23, RNA in situ) PMID:21267068
- Drc4: (TS23, RNA in situ) PMID:21267068
- Cntn2: (TS23, RNA in situ) PMID:21267068; (TS22, immunohistochemistry) PMID:8089271
- Sox2: (TS23, RNA in situ) PMID:21267068
- Entpd2 (ectonucleoside triphosphate diphosphohydrolase 2): (TS23, RNA in situ) PMID:21267068
- Abat: (TS23, RNA in situ) PMID:21267068
- Supt5: (TS23, RNA in situ) PMID:21267068
- Ttc39c: (TS23, RNA in situ) PMID:21267068
- Ccdc28b (coiled coil domain containing 28B): (TS23, RNA in situ) PMID:21267068
- Ranbp2: (TS23, RNA in situ) PMID:21267068
- Pgrmc1: (TS23, RNA in situ) PMID:21267068
- Ina: (TS23, RNA in situ) PMID:21267068
- Nkx2-2: (TS23, RNA in situ) PMID:21267068
- Taf13: (TS23, RNA in situ) PMID:21267068
- Oprl1: (TS23, RNA in situ) PMID:21267068
- Slc35f1: (TS23, RNA in situ) PMID:21267068
- Hmgcr: (TS23, RNA in situ) PMID:21267068
- Nacad: (TS23, RNA in situ) PMID:21267068
- Prepl: (TS23, RNA in situ) PMID:21267068
- Cyp2j9: (TS23, RNA in situ) PMID:21267068
- Arrb1: (TS23, RNA in situ) PMID:21267068
- Ifrd1: (TS23, RNA in situ) PMID:21267068
- Mir468: (TS23, RNA in situ) PMID:21267068
- Jag2: (TS23, RNA in situ) PMID:21267068
- Trim25: (TS23, RNA in situ) PMID:21267068
- Myo3b: (TS23, RNA in situ) PMID:21267068
- Wdr47: (TS23, RNA in situ) PMID:21267068
- Arhgap39: (TS23, RNA in situ) PMID:21267068
- Onecut2: (TS23, RNA in situ) PMID:21267068
- Mark1: (TS23, RNA in situ) PMID:21267068
- Tcaf1: (TS23, RNA in situ) PMID:21267068
- Ccdc85a: (TS23, RNA in situ) PMID:21267068
- Cdkn2d: (TS23, RNA in situ) PMID:21267068
- Ttc4: (TS23, RNA in situ) PMID:21267068
- Aplp1: (TS23, RNA in situ) PMID:21267068
- Ly6h (lymphocyte antigen 6 family member H): (TS23, RNA in situ) PMID:21267068
- Hsbp1: (TS23, RNA in situ) PMID:21267068
- Prkar1b: (TS23, RNA in situ) PMID:21267068
- Hand2: (TS26, RNA in situ) PMID:12729557
- B4gat1: (TS23, RNA in situ) PMID:21267068
- Svop: (TS23, RNA in situ) PMID:21267068
- Taok1: (TS23, RNA in situ) PMID:21267068
- Osbpl10: (TS23, RNA in situ) PMID:21267068
- Map1b: (TS23, RNA in situ) PMID:21267068
- Polr1d: (TS23, RNA in situ) PMID:21267068
- Abca3: (TS23, RNA in situ) PMID:21267068
- Tmx2: (TS23, RNA in situ) PMID:21267068
- Rab6b: (TS23, RNA in situ) PMID:21267068
- Sptan1: (TS23, RNA in situ) PMID:21267068
- Uqcrc1: (TS23, RNA in situ) PMID:21267068
- Phox2b: (TS17, immunohistochemistry) PMID:9374403; (TS17, RNA in situ) PMID:9374403; 1 more
- Tlcd3b: (TS23, RNA in situ) PMID:21267068
- Kidins220: (TS23, RNA in situ) PMID:21267068
- Pip5k1c: (TS23, RNA in situ) PMID:21267068
- Otop3: (TS23, RNA in situ) PMID:21267068
- Kcna5: (TS23, RNA in situ) PMID:21267068
- Hs3st2: (TS23, RNA in situ) PMID:21267068
- Ntrk2: (TS17, RNA in situ) PMID:18848646; (TS21, immunohistochemistry) PMID:10207144
- Rnf14: (TS23, RNA in situ) PMID:21267068
- Mir669a-8: (TS23, RNA in situ) PMID:21267068
- Insrr: (TS23, RNA in situ) PMID:21267068
- Parp6: (TS23, RNA in situ) PMID:21267068
- Cdipt: (TS23, RNA in situ) PMID:21267068
- Slc30a9: (TS23, RNA in situ) PMID:21267068
- Mtmr9 (myotubularin related protein 9): (TS23, RNA in situ) PMID:21267068
- Cstf3: (TS23, RNA in situ) PMID:21267068
- BC027582: (TS23, RNA in situ) PMID:21267068
- Mgst3: (TS23, RNA in situ) PMID:21267068
- Nek1: (TS23, RNA in situ) PMID:21267068
- Shisal1: (TS23, RNA in situ) PMID:21267068
- Mitf: (TS23, RNA in situ) PMID:21267068
- Nipal3 (NIPA-like domain containing 3): (TS23, RNA in situ) PMID:21267068
- Zcchc7: (TS23, RNA in situ) PMID:21267068
- Reep2: (TS23, RNA in situ) PMID:21267068
- Add2: (TS23, RNA in situ) PMID:21267068
- Syn1: (TS23, RNA in situ) PMID:21267068
- Hectd4: (TS23, RNA in situ) PMID:21267068
- Scg3 (secretogranin III): (TS23, RNA in situ) PMID:21267068
- Vopp1: (TS23, RNA in situ) PMID:21267068
- Coxfa4: (TS23, RNA in situ) PMID:21267068
- Coro7: (TS23, RNA in situ) PMID:21267068
- Diras1: (TS23, RNA in situ) PMID:21267068
- Cyp4x1: (TS23, RNA in situ) PMID:21267068
- 4930503B20Rik: (TS23, RNA in situ) PMID:21267068
- Vat1l: (TS23, RNA in situ) PMID:21267068
- Dync1h1: (TS23, RNA in situ) PMID:21267068
- Parm1: (TS23, RNA in situ) PMID:21267068
- Rgs10: (TS21, RNA in situ) PMID:15253936
- Acat3: (TS23, RNA in situ) PMID:21267068
- Ptpn5: (TS23, RNA in situ) PMID:21267068
- Ptpra: (TS23, immunohistochemistry) PMID:8887319; (TS23, RNA in situ) PMID:8887319
- Pkia: (TS23, RNA in situ) PMID:21267068
- Klhl5: (TS23, RNA in situ) PMID:21267068
- Mapk1: (TS17, immunohistochemistry) PMID:12925581
- Ttl: (TS23, RNA in situ) PMID:21267068
- Xkr6: (TS23, RNA in situ) PMID:21267068
- Fam184b: (TS23, RNA in situ) PMID:21267068
- Rtl8a: (TS23, RNA in situ) PMID:21267068
- Tox3: (TS23, RNA in situ) PMID:21267068
- Herc1: (TS23, RNA in situ) PMID:21267068
- Pacs2: (TS23, RNA in situ) PMID:21267068
- Slc6a1: (TS23, RNA in situ) PMID:21267068
- Msc: (TS21, RNA in situ) PMID:15253936
- Sox10: (TS17, RNA in situ) PMID:17473173; (TS17, RNA in situ) PMID:17238154; 1 more
- Dnajb5: (TS23, RNA in situ) PMID:21267068
- Epb41l1: (TS23, RNA in situ) PMID:21267068
- Adap1 (ArfGAP with dual PH domains 1): (TS23, RNA in situ) PMID:21267068
- Tox4: (TS23, RNA in situ) PMID:21267068
- Phlda1: (TS23, RNA in situ) PMID:21267068
- Zfp87: (TS23, RNA in situ) PMID:21267068
- Rpgr: (TS23, RNA in situ) PMID:21267068
- Adcyap1: (TS23, RNA in situ) PMID:21267068; (TS19, RNA in situ) PMID:9729410
- Ntn3: (TS22, immunohistochemistry) PMID:11231084; (TS20, RNA in situ) PMID:10366627
- Hdgfl1: (TS23, RNA in situ) PMID:21267068
- Dgkh: (TS23, RNA in situ) PMID:21267068
- Letmd1: (TS23, RNA in situ) PMID:21267068
- Kif5a: (TS23, RNA in situ) PMID:21267068
- Nefm (neurofilament, medium polypeptide): (TS23, RNA in situ) PMID:21267068; (TS19, immunohistochemistry) PMID:9441667; 18 more
- Tmem132a: (TS17, RNA in situ) PMID:35690356; (TS23, RNA in situ) PMID:21267068
- Lypd1: (TS20, RNA in situ) PMID:16236524; (TS17, RNA in situ) PMID:16236524; 1 more
- Fah: (TS23, RNA in situ) PMID:21267068
- Rnf180: (TS23, RNA in situ) PMID:21267068
- Spns2: (TS23, RNA in situ) PMID:21267068
- Dnajc6: (TS23, RNA in situ) PMID:21267068
- Btrc: (TS23, RNA in situ) PMID:21267068
- Pdxp: (TS23, RNA in situ) PMID:21267068
- 2510009E07Rik: (TS23, RNA in situ) PMID:21267068
- Zfp40: (TS21, RNA in situ) PMID:8432396
- Lrfn3: (TS17, RNA in situ) PMID:18848646
- Arxes1: (TS23, RNA in situ) PMID:21267068
- Pcsk1n: (TS23, RNA in situ) PMID:21267068
- Atp6v0c: (TS23, RNA in situ) PMID:21267068
- Atp6v1g2: (TS23, RNA in situ) PMID:21267068
- Ndrg2: (TS23, RNA in situ) PMID:21267068
- Narf: (TS23, RNA in situ) PMID:21267068
- Rtn3: (TS23, RNA in situ) PMID:21267068
- Gal (galanin and GMAP prepropeptide): (TS23, RNA in situ) PMID:21267068
- Lix1: (TS23, RNA in situ) PMID:12638132
- Csnk1e: (TS23, RNA in situ) PMID:21267068
- Ces2g: (TS23, RNA in situ) PMID:21267068
- Tubg2: (TS23, RNA in situ) PMID:21267068
- B4galnt1: (TS23, RNA in situ) PMID:21267068
- Adam10: (TS21, RNA in situ) PMID:11032903; (TS23, RNA in situ) PMID:21267068
- Numbl: (TS20, RNA in situ) PMID:9169836
- Pdzd4: (TS23, RNA in situ) PMID:21267068
- Lrrn1: (TS17, RNA in situ) PMID:18848646
- Amigo1: (TS17, RNA in situ) PMID:18848646
- Tmem120a: (TS23, RNA in situ) PMID:21267068
- Shisa7: (TS23, RNA in situ) PMID:21267068
- Zfp870 (zinc finger protein 870): (TS23, RNA in situ) PMID:21267068
- Map4k4: (TS23, RNA in situ) PMID:21267068
- Gpc1: (TS23, RNA in situ) PMID:21267068
- Erbb3 (erb-b2 receptor tyrosine kinase 3): (TS23, RNA in situ) PMID:21267068; (TS17, RNA in situ) PMID:25038043
- Dclk2: (TS23, RNA in situ) PMID:21267068
- Macf1: (TS23, RNA in situ) PMID:21267068
- Mib1: (TS23, RNA in situ) PMID:21267068
- Zfp647: (TS23, RNA in situ) PMID:21267068
- Armh4: (TS23, RNA in situ) PMID:21267068
- Rgs4: (TS23, RNA in situ) PMID:21267068; (TS17, RNA in situ) PMID:14627646; 1 more
- Epha5: (TS22, RNA in situ) PMID:9221918; (TS23, RNA in situ) PMID:21267068; 1 more
- Nedd4l: (TS23, RNA in situ) PMID:21267068
- Stk10: (TS23, RNA in situ) PMID:21267068
- Snx11: (TS23, RNA in situ) PMID:21267068
- Pacsin1: (TS23, RNA in situ) PMID:21267068
- Abtb3: (TS23, RNA in situ) PMID:21267068
- Zmiz2 (zinc finger, MIZ-type containing 2): (TS23, RNA in situ) PMID:21267068
- Cep83: (TS23, RNA in situ) PMID:21267068
- Eps15: (TS20, RNA in situ) PMID:7566980; (TS23, RNA in situ) PMID:21267068
- Zfr: (TS23, RNA in situ) PMID:21267068
- Mdga1: (TS23, RNA in situ) PMID:21267068
- Cep120: (TS23, RNA in situ) PMID:21267068
- Itga3: (TS23, RNA in situ) PMID:21267068
- Ctcfl: (TS23, RNA in situ) PMID:21267068
- Dis3l2: (TS23, RNA in situ) PMID:21267068
- Scrn1: (TS23, RNA in situ) PMID:21267068
- Snap91: (TS23, RNA in situ) PMID:21267068
- Kyat1 (kynurenine aminotransferase 1): (TS23, RNA in situ) PMID:21267068
- Ptprr: (TS23, RNA in situ) PMID:21267068
- Gnao1: (TS23, RNA in situ) PMID:21267068
- Rbm46: (TS23, RNA in situ) PMID:21267068
- Smad1: (TS23, RNA in situ) PMID:21267068
- Ndufs1: (TS23, RNA in situ) PMID:21267068
- Os9 (amplified in osteosarcoma): (TS23, RNA in situ) PMID:21267068
- Drd5: (TS23, RNA in situ) PMID:21267068
- Rapgef4: (TS23, RNA in situ) PMID:21267068
- Slc1a4: (TS23, RNA in situ) PMID:21267068
- Ncan: (TS23, RNA in situ) PMID:21267068
- St6galnac5: (TS23, RNA in situ) PMID:21267068
- Tomm34 (translocase of outer mitochondrial membrane 34): (TS23, RNA in situ) PMID:21267068
- Dlgap4: (TS23, RNA in situ) PMID:21267068
- Mkrn3: (TS23, RNA in situ) PMID:21267068
- Cdk14: (TS23, RNA in situ) PMID:21267068
- Tpgs2: (TS23, RNA in situ) PMID:21267068
- Syna: (TS23, RNA in situ) PMID:21267068
- Tcf25: (TS23, RNA in situ) PMID:21267068
- Utrn: (TS23, RNA in situ) PMID:21267068
- Bcl7a: (TS23, RNA in situ) PMID:21267068
- Steap3: (TS23, RNA in situ) PMID:21267068
- Lyzl4: (TS23, RNA in situ) PMID:21267068
- Ctse: (TS23, RNA in situ) PMID:21267068
- Mtss2: (TS23, RNA in situ) PMID:21267068
- Hoxd1: (TS21, RNA in situ) PMID:15253936
- Gnb3: (TS23, RNA in situ) PMID:21267068
- Pacs1: (TS23, RNA in situ) PMID:21267068
- Capza2: (TS23, RNA in situ) PMID:21267068
- Cers4: (TS23, RNA in situ) PMID:21267068
- Ndfip2: (TS23, RNA in situ) PMID:21267068
- Slc26a9: (TS23, RNA in situ) PMID:21267068
- Itfg1: (TS23, RNA in situ) PMID:21267068
- Ccser1 (coiled-coil serine rich 1): (TS23, RNA in situ) PMID:21267068
- Wdr11: (TS23, RNA in situ) PMID:21267068
- Isl1: (TS20, immunohistochemistry) PMID:16236524; (TS20, RNA in situ) PMID:16236524; 5 more
- Tle1: (TS23, RNA in situ) PMID:21267068
- Hip1r: (TS23, RNA in situ) PMID:21267068
- Rps6ka3: (TS21, RNA in situ) PMID:12711546
- Cenpo: (TS23, RNA in situ) PMID:21267068
- Shtn1: (TS23, RNA in situ) PMID:21267068
- Tex2: (TS23, RNA in situ) PMID:21267068
- Mir670: (TS23, RNA in situ) PMID:21267068
- Abcc5: (TS23, RNA in situ) PMID:21267068
- Daam1: (TS17, RNA in situ) PMID:15533824
- Mir296: (TS23, RNA in situ) PMID:21267068
- Cdh2: (TS23, RNA in situ) PMID:21267068
- Pde9a: (TS23, RNA in situ) PMID:21267068
- Mtus2: (TS23, RNA in situ) PMID:21267068
- Fbxl22: (TS23, RNA in situ) PMID:21267068
- Abr (active BCR-related gene): (TS23, RNA in situ) PMID:21267068
- Panx1: (TS23, RNA in situ) PMID:21267068
- Smpd3: (TS23, RNA in situ) PMID:21267068
- Leng9 (leukocyte receptor cluster (LRC) member 9): (TS23, RNA in situ) PMID:21267068
- Cpt1c: (TS23, RNA in situ) PMID:21267068
- Gdap1l1: (TS23, RNA in situ) PMID:21267068
- Barx2: (TS23, RNA in situ) PMID:21267068
- Atg12: (TS23, RNA in situ) PMID:21267068
- Psen1: (TS23, RNA in situ) PMID:21267068
- Atp6ap1: (TS23, RNA in situ) PMID:21267068
- Phf24 (PHD finger protein 24): (TS23, RNA in situ) PMID:21267068
- Gdap2 (ganglioside-induced differentiation-associated-protein 2): (TS23, RNA in situ) PMID:21267068
- Wrnip1: (TS23, RNA in situ) PMID:21267068
- Slc25a39 (solute carrier family 25, member 39): (TS23, RNA in situ) PMID:21267068
- Ahcyl2: (TS23, RNA in situ) PMID:21267068
- Kbtbd4: (TS23, RNA in situ) PMID:21267068
- Ccdc92: (TS23, RNA in situ) PMID:21267068
- Lcor (ligand dependent nuclear receptor corepressor): (TS23, RNA in situ) PMID:21267068
- Taf3: (TS23, RNA in situ) PMID:21267068
- Dstn: (TS23, RNA in situ) PMID:21267068
- Madd: (TS23, RNA in situ) PMID:21267068
- Sms: (TS23, RNA in situ) PMID:21267068
- Scn10a: (TS23, RNA in situ) PMID:21267068
- Cntnap2: (TS23, RNA in situ) PMID:21267068
- Mapk1ip1: (TS23, RNA in situ) PMID:21267068
- Usp15: (TS23, RNA in situ) PMID:21267068
- Slc2a12: (TS23, RNA in situ) PMID:21267068
- Id4: (TS17, RNA in situ) PMID:8989524
- Senp5: (TS23, RNA in situ) PMID:21267068
- Strip1: (TS23, RNA in situ) PMID:21267068
- Tmem63b: (TS23, RNA in situ) PMID:21267068
- Dtna: (TS23, RNA in situ) PMID:21267068
- Neurod4: (TS21, RNA in situ) PMID:15253936
- Limk2: (TS23, RNA in situ) PMID:21267068
- Pcdhb4: (TS23, RNA in situ) PMID:21267068
- Rtl6: (TS23, RNA in situ) PMID:21267068
- Uqcc1: (TS22, RNA in situ) PMID:11118897
- Mrpl15: (TS23, RNA in situ) PMID:21267068
- Chd5: (TS23, RNA in situ) PMID:21267068
- Gdpd5: (TS23, RNA in situ) PMID:21267068
- Anxa9 (annexin A9): (TS23, RNA in situ) PMID:21267068
- Fam180a: (TS23, RNA in situ) PMID:21267068
- Gde1: (TS23, RNA in situ) PMID:21267068
- Noc4l: (TS23, RNA in situ) PMID:21267068
- Rad51b: (TS23, RNA in situ) PMID:21267068
- Tcta: (TS23, RNA in situ) PMID:21267068
- Ca10: (TS23, RNA in situ) PMID:21267068
- B4galt5: (TS23, RNA in situ) PMID:21267068
- 9330159F19Rik: (TS23, RNA in situ) PMID:21267068
- Plppr3: (TS23, RNA in situ) PMID:21267068
- Pcdhb3: (TS23, RNA in situ) PMID:21267068
- Dbr1: (TS23, RNA in situ) PMID:21267068
- Mpc1: (TS23, RNA in situ) PMID:21267068
- Dlg4: (TS23, RNA in situ) PMID:21267068
- Nceh1: (TS23, RNA in situ) PMID:21267068
- Dvl3 (dishevelled segment polarity protein 3): (TS23, RNA in situ) PMID:21267068
- Cep68: (TS23, RNA in situ) PMID:21267068
- Retreg1: (TS23, RNA in situ) PMID:21267068
- Ppp3ca: (TS23, RNA in situ) PMID:21267068
- Tap1: (TS23, RNA in situ) PMID:21267068
- Psmb3: (TS23, RNA in situ) PMID:21267068
- Cacng4: (TS23, RNA in situ) PMID:21267068
- Cacna1a: (TS23, RNA in situ) PMID:21267068
- Afap1l2: (TS23, RNA in situ) PMID:21267068
- Nrxn1: (TS23, RNA in situ) PMID:21267068
- Rab31: (TS23, RNA in situ) PMID:21267068
- Dusp3: (TS23, RNA in situ) PMID:21267068
- Orai2: (TS23, RNA in situ) PMID:21267068
- Cacna1e: (TS23, RNA in situ) PMID:21267068
- Mtcl1: (TS23, RNA in situ) PMID:21267068
- Cd99l2: (TS23, RNA in situ) PMID:21267068
- Rap1gap: (TS23, RNA in situ) PMID:21267068
- Wsb1: (TS23, RNA in situ) PMID:21267068
- Neurl3: (TS23, RNA in situ) PMID:21267068
- Tspan13: (TS23, RNA in situ) PMID:21267068
- Gadd45g: (TS17, RNA in situ) PMID:21843656
- Snap29: (TS23, RNA in situ) PMID:21267068
- Npepps: (TS23, RNA in situ) PMID:21267068
- Farsb: (TS23, RNA in situ) PMID:21267068
- Ppp2r1a (protein phosphatase 2, regulatory subunit A, alpha): (TS23, RNA in situ) PMID:21267068
- Hes6: (TS17, RNA in situ) PMID:11044617
- Lmod3: (TS23, RNA in situ) PMID:21267068
- Mab21l1: (TS23, RNA in situ) PMID:21267068
- Acadl (acyl-Coenzyme A dehydrogenase, long-chain): (TS23, RNA in situ) PMID:21267068
- Hdac4: (TS23, RNA in situ) PMID:21267068
- Adar: (TS23, RNA in situ) PMID:21267068
- Rprm (reprimo, TP53 dependent G2 arrest mediator candidate): (TS23, RNA in situ) PMID:21267068
- Synpo: (TS21, RNA in situ) PMID:16139508
- Cfap90: (TS23, RNA in situ) PMID:21267068
- Tppp: (TS23, RNA in situ) PMID:21267068
- Grik5: (TS23, RNA in situ) PMID:21267068
- Rere: (TS23, RNA in situ) PMID:21267068
- Cpt1a: (TS23, RNA in situ) PMID:21267068
- Dst: (TS22, RNA in situ) PMID:9581287
- Dalrd3: (TS23, RNA in situ) PMID:21267068
- Mageh1: (TS23, RNA in situ) PMID:21267068
- Atp6v1d: (TS23, RNA in situ) PMID:21267068
- Polr2l: (TS23, RNA in situ) PMID:21267068
- Pex5: (TS23, RNA in situ) PMID:21267068
- Slc8a1: (TS23, RNA in situ) PMID:21267068
- Sostdc1: (TS23, RNA in situ) PMID:21267068
- Lrfn4: (TS17, RNA in situ) PMID:18848646
- Trp53inp2: (TS17, RNA in situ) PMID:17238154
- Chd7: (TS20, knock-in reporter) PMID:17334657
- Map2: (TS23, RNA in situ) PMID:21267068
- Rnf150: (TS23, RNA in situ) PMID:21267068
- Syn2: (TS23, RNA in situ) PMID:21267068

Structure: glossopharyngeal ganglion
Identifier: EMAPA:16795
Parent terms: is a cranial ganglion
Child terms with annotated genes: inferior glossopharyngeal ganglion (63); superior glossopharyngeal ganglion (48)
